Organism: Candida dubliniensis CD36
Source: Gene Ontology annotations
Aspect: molecular function
Evidence codes: IEA electronic annotation

Genes annotated directly (1):
- BCY1 (cAMP-dependent protein kinase regulatory subunit): enables, IEA

GO term: cAMP binding
Binding to cAMP, the nucleotide cyclic AMP (adenosine 3',5'-cyclophosphate).
Identifier: GO:0030552
Synonyms: 3',5' cAMP binding; 3',5'-cAMP binding; adenosine 3',5'-cyclophosphate binding; cyclic AMP binding
Parent terms: is a cyclic nucleotide binding; is a adenyl ribonucleotide binding; is a anion binding
